THAP3
Homo sapiens, miEAA, miRTarBase mature

microRNAs (3):
hsa-miR-125b-5p, hsa-miR-335-5p, hsa-miR-26b-5p
